Relations of Homo sapiens ADGRF3 in curated interaction databases, through Pathway Commons

ADGRF3 interacts with CCDC115 (BioGRID) [PMID 33961781]; ECT2 (BioGRID) [PMID 31586073]; EEF1A2 (BioGRID) [PMID 33961781]; GJC1 (BioGRID) [PMID 33961781]; KIF14 (BioGRID) [PMID 31586073]; KIF20A (BioGRID) [PMID 31586073]; MAVS (BioGRID) [PMID 33961781]; PTEN (BioGRID) [PMID 15717329]; RAP1A (BioGRID) [PMID 33961781]; SRC (BioGRID) [PMID 33961781]; TRIM25 (BioGRID) [PMID 29117863].